GO term: trigeminal nerve development
Species: Rattus norvegicus
Database: Gene Ontology annotations
Description: The process whose specific outcome is the progression of the trigeminal nerve over time, from its formation to the mature structure. The trigeminal nerve is composed of three large branches. They are the ophthalmic (V1, sensory), maxillary (V2, sensory) and mandibular (V3, motor and sensory) branches. The sensory ophthalmic branch travels through the superior orbital fissure and passes through the orbit to reach the skin of the forehead and top of the head. The maxillary nerve contains sensory branches that reach the pterygopalatine fossa via the inferior orbital fissure (face, cheek and upper teeth) and pterygopalatine canal (soft and hard palate, nasal cavity and pharynx). The motor part of the mandibular branch is distributed to the muscles of mastication, the mylohyoid muscle and the anterior belly of the digastric. The mandibular nerve also innervates the tensor veli palatini and tensor tympani muscles. The sensory part of the mandibular nerve is composed of branches that carry general sensory information from the mucous membranes of the mouth and cheek, anterior two-thirds of the tongue, lower teeth, skin of the lower jaw, side of the head and scalp and meninges of the anterior and middle cranial fossae.
Identifier: GO:0021559
Synonyms: cranial nerve 5 development; cranial nerve V development
Parent terms: is a cranial nerve development
Child terms with annotated genes: trigeminal nerve morphogenesis (5)
Aspect: biological process
Evidence codes: IEA electronic annotation; ISO sequence orthology; ISS sequence or structural similarity

Genes annotated directly (8):
- Pou4f1 (POU class 4 homeobox 1): involved in, ISO
- Drgx (dorsal root ganglia homeobox): acts upstream of or within, ISO
- Rplp1 (ribosomal protein lateral stalk subunit P1): involved in, IEA
- Isl1 (ISL LIM homeobox 1): involved in, IEA; ISO
- LOC100360522 (ribosomal protein P1-like): involved in, IEA
- Tifab (TIFA inhibitor): involved in, ISO
- Neurog1 (neurogenin 1): involved in, IEA; ISO
- Tfap2a (transcription factor AP-2 alpha): involved in, ISS; ISO

Further genes annotated to more specific terms (5):
- Nrp1 (neuropilin 1)
- Plxna3 (plexin A3)
- Plxna4 (plexin A4)
- Sema3a (semaphorin 3A)
- Sema3f (semaphorin 3F)
